# PXK (PX domain containing serine/threonine kinase like)

Organism: Homo sapiens
Source: KEA3, GTEx.coexp library
Content: genes co-expressed with the kinase across GTEx samples

Co-expressed genes (300):
ABCA2, ABHD17B, ACER3, ADAP1, ADARB2, ADARB2-AS1, AGPAT4, AGTPBP1, AMER2, ANKRD40, ANKS1B, ANLN, ANO4, APLP1, ARHGAP21, ARHGAP22, ARL8A, ASPA, ASPHD1, ATG4C, ATP8A1, B3GAT1, BCAS1, BDNF-AS, BEST1,
BHLHE41, C10orf90, C12orf76, C18orf32, C21orf91, C22orf46P, CA14, CARNS1, CCDC13-AS1, CCDC88A, CCP110, CDK18, CDK19, CEP170, CEP97, CERCAM, CHADL, CLASP2, CLDND1, CLIP2, CMTM5, CNDP1, CNP, CNTN2, CNTNAP4,
COLGALT2, CORO2B, CPB2-AS1, DAAM2, DBNDD2, DENND5A, DIP2B, DNAJB2, DNAJC6, DNM3, DOCK10, DOHH, DPYSL2, DPYSL5, DSCAML1, DTNB, DYNC1LI2, EDIL3, ELMO1, ENOPH1, ENPP2, ERBIN, ERMN, EVI2A, FA2H,
FAHD2CP, FAM124A, FAM149B1, FAM168A, FAM171A1, FCHO1, FEZ1, FGF1, FGFR2, FMNL2, FOXN2, FRMD5, GAB2, GAL3ST1, GALC, GDF1, GFAP, GJC2, GMFB, GOLGA7, GPM6B, GPR27, GPR37, GPR62, GPRC5B,
GRID1, GRM3, HAPLN2, HDAC2-AS2, HDHD2, HHIP, HIPK2, IGIP, IL1RAPL1, JAKMIP3, JUN-DT, KCNH8, KCNJ10, KIAA0930, KIDINS220, KIF6, KLHL2, KLHL32, KLK6, LAMP2, LANCL1, LARP6, LDLRAD4, LGI3, LHPP,
LINC00320, LINC00609, LINC00639, LINC01102, LINC01103, LINC01299, LINC01445, LINC01608, LINC01630, LINC01792, LINC01877, LINC01978, LINC02226, LINC03122, LLGL1, LMBRD1, LMCD1-AS1, LPAR1, LRRC63, LRRC8D, MAG, MAP4K4, MAP6D1, MAP7, MARCKSL1,
MBP, MEGF10, MOBP, MOG, MOSPD2, MTCL3, MTMR10, MTURN, MVB12B, MYRF, NACAD, NCAM1, NIFK-AS1, NIPA1, NIPAL3, NKAIN2, NKX2-2, NKX6-2, NLGN3, NSL1, NTM-AS1, OLIG1, OLIG2, OMG, OPALIN,
OR2L13, OR2L2, OR9A2, P2RX7, PAAF1, PACC1, PACS2, PAFAH1B2, PAIP2B, PAQR4, PAQR6, PAQR8, PCDH9, PDE6B, PEA15, PEX5L, PHACTR3, PHYHIPL, PIP4K2A, PKP4, PLEKHB1, PLEKHH1, PLP1, POC1B, POU3F3,
PREX1, PRR18, PRRG1, PRTFDC1, PSEN1, PSG8-AS1, PSRC1, PTP4A2, PTPRD, QDPR, QKI, QTMAN, RAB11FIP4, RAB33A, RAB4B, RAP1GDS1, RAPGEF5, RASSF2, RBM48, RCBTB1, RFFL, RFTN2, RNF13, RNF130, RNF170,
RNF220, ROM1, RUFY2, S100B, SALL1, SCD5, SEC14L5, SEC61A2, SEC62, SEMA4D, SEPTIN4, SEPTIN7, SEPTIN8, SERINC1, SFT2D1, SGK3, SH3GL3, SHTN1, SIRT2, SLAIN1, SLC22A15, SLC24A2, SLC35A5, SLC44A1, SLC48A1,
SLC5A11, SLCO1A2, SNX27, SOX8, SPAG9, SPAST, SPOCK3, ST18, STMN4, STXBP3, SYNJ2, SYT11, SYT9, TBC1D12, TBCB, TCEAL7, TF, TMC7, TMEFF1, TMEFF2, TMEM144, TMEM151A, TMEM229A, TMEM235, TMEM278,
TMTC2, TMTC4, TP53INP2, TPPP, TRAK2, TRAM1L1, TRIM2, TRIM41, TSC22D4, TTLL7, TTYH2, TUBA1A, TULP4, UGT8, VSTM2B, VXN, WDFY3, WDR11-DT, ZBED11, ZEB2, ZFP90, ZFYVE16, ZNF536, ZNF664, ZNF708
